FOXS1 (forkhead box S1)
Homo sapiens, ChEA3 tissue library, colon

Content: genes co-expressed with the factor in samples of this tissue

Co-expressed genes (300):
LTC4S, KRT8P43, PIP4P2, THY1, HIC1, SPTSSA, ABI3, SPSB1, IGKV6D-21, TIMM10B, C8orf88, RABAC1, RP5-862P8.3, IGKV1-9, RWDD3, IGKV3D-7, IL31RA, HGH1, ZG16B, MED30, TYROBP, ATP6V1F, MED31, IL15RA, GAPDHP63,
TMEM92, CTB-50L17.14, RP11-599B13.6, CLVS1, MAIP1, KRT84, ARV1, IGLV3-27, AGK, XXBAC-BPG181M17.5, PDZK1IP1, PRR34, GOLGA2P10, ACBD3, GAPDHP2, IGFALS, KRTCAP2, PPIB, SRD5A3, BLNK, IFI27L2, RNF181, DPP3, MRPS6, RP11-297L17.6,
YWHAZP4, CCL7, NDUFB2, CKLF, CLEC3B, PTGER2, LEMD3, ATP6V1G1, PRMT7, IL9R, TPM3P1, OCEL1, KCNK15, AC096664.1, MTCO1P15, HEATR3, TMEM126A, EFNA4, SPDEF, THAP7, HSD17B10, ING2, TMEM11, DHRS7B, TPT1P2,
NDUFB4P1, SIK3, POLE4, WDR48, DHRSX, IGHV4-39, DEDD, WDR20, MRPS18C, TMX2-CTNND1, IGKV3D-15, SLC66A3, TMA16, TMED9, IGHMBP2, IGLV9-49, IGKV1-33, SMIM22, PLSCR1, TMEM25, GSTP1, NOXO1, RBM45, IGKV1-8, IGKV1-12,
IKBKB, GAPDHP40, CHMP2B, ATG5, TZMP1, SRPRA, ZSWIM4, UBA3, AC108479.2, ANKRD39, METTL25, TM9SF1, AGTRAP, C5orf15, MGST2, FCER1G, U2AF1, POLR3GL, PRRT3, PI3, CCL2, WNT1, BOLA2B, HSD17B1, NUDT8,
RAB19, GAPDHP70, AC007325.4, FAM86KP, TMEM131L, NCBP2AS2, CCL8, TRAF6P1, ATP5PO, IMP3, TMEM185A, RRAS, IER3IP1, CTSC, ACOX3, BCKDHA, PABPN1, SLC38A12, SELENOM, PLA2G10, GEMIN7, PMS2P7, MFSD6L, CRBN, CD58,
PPIC, SHLD3, ECRG4, APOBEC3D, MUC1, RP11-1021N1.1, SPIN2B, HINT2, TSPO, RNF121, IGKV1D-17, PDCL, MDK, SERPINB8, CASP9, KIAA0513, CH507-42P11.1, MED29, KRT8P34, XXBAC-BPG248L24.12, LTA, FMOD, CSTF1, MESD, RBM42,
RP5-878I13.1, SCFD1, SPATC1L, IL2RG, C11orf24, ZBTB49, SSR3, VRK3, GGT5, SMUG1, ZXDA, COX17, AIF1, ERICH1, NOG, PCSK1N, IGKV1-37, C15orf61, RPL36AL, LHPP, NRSN2, P2RY6, ALKBH3, LRPAP1, CCDC107,
NEUROD2, ZNF596, P2RY10, CIB1, TFF3, RPL7P59, RP3-417G15.1, DYNLT2B, NDUFC1, TAF1B, COMMD3-BMI1, POLD4, TANGO2, DHRS7, RP11-92K2.2, MEF2D, MRPL32, KRT18P34, PSEN2, TEFM, RP4-576H24.4, WDFY1, SHPK, TOR3A, CXCR3,
FKBP7, TMEM238L, KRT8P50, SLC35E4, DNAJB6, RP11-16L9.1, NALF1, KRT8P46, ADPGK, ANXA2P2, LRRC47, FDX1, MARK2, CWC15, TOR1A, SNAPC5, CAVIN3, SDR39U1, CREB3L4, UNK, TXNDC11, IGKV1-27, R3HCC1L, SLC25A38, FKBP1C,
PCMT1, LSM2, SENP8, NCK1, RCE1, OCIAD2, SSBP2, RP13-88F20.1, MAP10, SNAP23P1, COX16, HMGN3, PSMG2, NTRK1, RPL15P18, GPR108, PTGS1, EPDR1, ELMO3, ANXA2P1, TSLIG2, RAB7B, KLHL32, CD40, ZDHHC4,
PKMP5, TTC7A, AC091633.2, ABCC6P1, PPP2R1B, SIGIRR, C1orf122, PRIMPOL, RP11-439L8.2, SELENOS, RP11-43F13.1, RPS15AP6, CCL11, COMMD5, ZNF771, PDCD6, BSCL2, SMPDL3A, CIAPIN1, IGKV1D-16, CRHBP, MED10, CIDECP1, COX7A2, BATF2
